Organism: Homo sapiens
Source: Enrichr library PFOCR Pathways 2023
Set type: genes read from a pathway figure of a published paper
Resource: https://pfocr.wikipathways.org/

Genes (12):
- DEPTOR (DEP domain containing MTOR interacting protein)
- EGFR (epidermal growth factor receptor)
- EIF4E (eukaryotic translation initiation factor 4E)
- EIF4H (eukaryotic translation initiation factor 4H)
- MLST8 (MTOR associated protein MLST8)
- MTOR (mechanistic target of rapamycin kinase)
- MYC (MYC proto-oncogene, bHLH transcription factor)
- PDK1 (pyruvate dehydrogenase kinase 1)
- RICTOR (RPTOR independent companion of MTOR complex 2)
- SGK1 (serum/glucocorticoid regulated kinase 1)
- TSC1 (TSC complex subunit 1)
- TSC2 (TSC complex subunit 2)

Set: PMC7017275 F1
Study: PMC7017275
